Organism: Mus musculus
Source: Gene Ontology annotations
Aspect: biological process
Evidence codes: IBA biological aspect of ancestor; IEA electronic annotation; ISO sequence orthology

Genes annotated directly (1):
- Slc25a38 (solute carrier family 25, member 38): involved in, IEA; IBA; ISO

GO term: glycine import into mitochondrion
The process in which glycine is transported from the cytosol into the mitochondrial matrix.
Identifier: GO:1904983
Synonyms: transmembrane glycine transport from cytosol to mitochondrion
Parent terms: is a amino acid transmembrane transport; is a glycine transport; is a import into the mitochondrion; is a carboxylic acid transmembrane transport
